Organism: Homo sapiens
Source: Harmonizome dataset ChEA Transcription Factor Targets
Set type: transcription factor
Association: target gene-transcription factor associations from low-throughput or high-throughput transcription factor functional studies
Measurement: association by data aggregation

Genes (424):
FGF12, NUDT7, PELI1, LYVE1, CD99L2, MIB1, ARHGAP18, AADAC, MYO1G, TAX1BP1, OR4E2, SEM1, OR5AN1, BMPR1B, NRBP1, AHRR, OR2B6, IFI44L, FKRP, TAS2R41, F13A1, SERPINI2, NXF2, CLEC9A, FSHB,
PUDP, B3GALT5, GET1, ARPC1B, BTG3, OR10G2, TEP1, FABP7, TULP4, RAE1, ATP2C1, ADM2, MUSTN1, CPEB4, ART5, ELOVL4, MAG, PCDHB15, FRAT1, OSBPL9, TAF7L, TCEA1, ZNF207, PAX9, TSC1,
VSIG4, ISYNA1, TLR8, OR5H6, SOX11, NETO1, MS4A7, OR4L1, DEK, TMEM35A, GMFG, CCSER2, NRIP3, TLK2, ZDHHC12, CNTF, ITGAE, DDX3Y, ELOVL2, CLEC4A, ABCB11, XPNPEP1, IPO4, OSTN, PICK1,
ADAM32, PCLO, GALNT6, BEX2, KLRC2, TMEM184C, TBCC, AMBN, HPS6, MIA2, WWOX, INTS6, OR51E1, FOXM1, SNCB, TBXA2R, ASB8, BTG4, P2RY4, ABCB1, CSPG5, SPTBN4, OXR1, CACNA1B, UROC1,
NOTCH1, TRHR, PGR, HSPA12A, JUNB, MAGOH, MOB3B, SERPINA3, CYP2C18, NAT8, ENAM, WNT5B, OR2M3, ASB14, SPOCK2, NSF, GPA33, ERAL1, PRELID3A, LRRC8D, DPP10, SYTL5, PLEKHG3, OR1Q1, CTPS2,
LIPH, TAS2R38, ZNF655, PMVK, AHI1, THRSP, HRH4, CYP2C8, LMO2, HACE1, IL36RN, HLX, STX4, RNF19A, OR2T4, GSTZ1, MGST1, KCNAB2, UGT2B28, CDH11, RASGRP3, SERPINB3, TAF9, FGB, IBSP,
PRPF8, NEDD8, OR5K3, PES1, BPIFA2, CRBN, DNAJC28, RTN4IP1, NOL6, AGBL1, OR2Z1, TMEM40, POLD3, CPA5, COLGALT1, OR6K6, PTPRR, USP9Y, DOC2A, BAG2, CHUK, GPRASP3, CAPN3, TM7SF2, PKIB,
SPIN2A, BTC, MOG, MYL2, PCYOX1, PLCB1, PLG, OR9A2, MMP1, SACS, LANCL3, HIVEP1, KLRC3, JAM3, VAV1, TRAK2, FFAR1, EPN3, NAAA, C1QL1, SLC7A10, PCYT1B, RBSN, MORC1, ZBTB49,
GZMB, GUCA1B, GPM6A, KBTBD4, RLN2, MXD1, VPS33B, CRISP3, OR2K2, OPALIN, OR10AG1, NLRP5, LUM, PCSK1, EPB41L3, CD300E, TBC1D10B, DHX16, SLC26A3, GYS2, BPIFA1, PHACTR4, HSD3B1, MAGIX, SAMSN1,
CDON, RELA, WAPL, KLK4, PHF10, OR2L13, STARD6, ATRX, CTLA4, ENPP3, NF1, OR6P1, SPZ1, GC, DUSP13B, MAPK8, TAGLN2, PSMD4, OPRM1, NACA, TNFRSF21, PLCXD3, USP54, PIP5K1A, MED24,
PARK7, PLAGL1, EP400, SCAMP5, CENPI, PRSS3, SMAD5, MEOX2, TTR, OR2AG1, SLC16A10, NR1D1, MPL, STAM, UCHL3, TRIP4, FGL2, PMFBP1, ADAM24P, SERTAD4, GJB6, AOC2, PPFIBP1, RPN1, SHMT1,
SLF1, ITGB3BP, TMX3, RWDD3, IL17F, CHIC1, ELOVL3, MID1, IFNA5, UBE2D2, ZNF76, PIP5K1B, MYBPC3, TECTA, ABCA8, AGTPBP1, PDC, CPEB3, MRPL16, CSN3, OR13C3, ADGRG7, ANAPC7, CHCHD1, GAD1,
NHP2, BICD2, OR13D1, FBN1, BOK, SLC7A9, DTNA, VRK1, DNAJC2, TMEM41B, HMMR, TTC5, SNED1, KDM5B, CCDC73, ZNF454, OR2D2, LRIT1, GNPDA2, CPA1, WNT3A, ALPK3, FBL, MOB3C, CASKIN2,
GSPT1, KERA, UMOD, RNF17, OR7E24, MATN2, PLK4, SLITRK6, OR4N5, DYNLRB2, LMAN1L, KCNA7, MB, CHMP1A, OPN5, CBLIF, MAN2B1, EPHX2, MFAP4, POPDC3, SLC8A1, TUSC3, CLCA2, TMEM45A, ACSM3,
MMP10, NEUROD2, MAD2L1BP, CELF4, TTLL1, PCDHA1, DSG3, C2, OR7G2, OR9K2, RASA1, PALS1, CDHR1, SCG2, ST8SIA3, MIOX, MTPN, TRIM16, BAAT, TYRP1, GATA6, LIPK, PSPC1, OR2H2, CLEC4D,
GBP5, MRPL27, GCHFR, ASGR2, AGR3, CDC73, ADGRE1, OR4K5, SLC16A12, FNTB, CLU, SERPINB13, ELAC2, NUDT1, MAGI2, CCNB1, HELZ, OR52J3, ZNF239, ZNF646, ARAP1, PIGU, MYO7A, EPC1, LTBP1,
ATG10, APLP2, ASCL1, GCGR, KIF22, TACSTD2, OR4M1, OR52E2, OR2A5, WNT6, ZCCHC9, ACOXL, ADM, XDH, KIF2A, PCDH8, EEF1A2, DEFB114, FOXF1, CYP2E1, CERS1, HYAL3, HSPB3, KLRK1

Gene list: HTT
huntingtin. Huntingtin is a disease gene linked to Huntington's disease, a neurodegenerative disorder characterized by loss of striatal neurons. This is thought to be caused by an expanded, unstable trinucleotide repeat in the huntingtin gene, which translates as a polyglutamine repeat in the protein product. A fairly broad range in the number of trinucleotide repeats has been identified in normal controls, and repeat numbers in excess of 40 have been described as pathological. The huntingtin locus is large, spanning 180 kb and consisting of 67 exons. The huntingtin gene is widely expressed and is required for normal development. It is expressed as 2 alternatively polyadenylated forms displaying different relative abundance in various fetal and adult tissues. The larger transcript is approximately 13.7 kb and is expressed predominantly in adult and fetal brain whereas the smaller transcript of approximately 10.3 kb is more widely expressed. The genetic defect leading to Huntington's disease may not necessarily eliminate transcription, but may confer a new property on the mRNA or alter the function of the protein. One candidate is the huntingtin-associated protein-1, highly expressed in brain, which has increased affinity for huntingtin protein with expanded polyglutamine repeats. This gene contains an upstream open reading frame in the 5' UTR that inhibits expression of the huntingtin gene product through translational repression. [provided by RefSeq, Jul 2008] (NCBI Entrez Gene Database, 3064)
Link: http://www.ncbi.nlm.nih.gov/gene/3064
